Organism: Homo sapiens
Source: Harmonizome dataset GO Biological Process Annotations 2025
Set type: biological process
Association: gene-biological process associations from curated gene annotations
Measurement: association by literature curation

Genes (8):
DGKQ, FBP1, GNMT, OGT, PDK2, SDHAF3, SELENOS, ZNF692

Set: regulation of carbohydrate biosynthetic process
Any process that modulates the frequency, rate or extent of the chemical reactions and pathways resulting in the formation of carbohydrates. (Gene Ontology, GO_0043255)
Link: http://amigo.geneontology.org/amigo/term/GO:0043255
